regulation of Rab protein signal transduction
Caenorhabditis elegans, Gene Ontology annotations

Any process that modulates the frequency, rate or extent of Rab protein signal transduction.

Identifier: GO:0032483
Parent terms: is a regulation of small GTPase mediated signal transduction
Regulates: regulates Rab protein signal transduction
Aspect: biological process
Evidence codes: IBA biological aspect of ancestor

Genes annotated directly (2):
- aex-3 (MAP kinase-activating death domain protein): involved in, IBA
- denn-4 (DENN domain type RAB GEF): involved in, IBA
